# autosomal recessive nonsyndromic deafness 107

Organism: Mus musculus
Source: Alliance of Genome Resources disease annotations
Evidence codes: IEA electronic annotation

An autosomal recessive nonsyndromic deafness that has material basis in compound heterozygous mutation in the WBP2 gene on chromosome 17q25.

Associated genes (1):
- Wbp2 (WW domain binding protein 2): implicated via orthology, IEA based on WBP2 (Hsa)

Identifier: DOID:0080262
Synonyms: autosomal recessive deafness 107; DFNB107; HEARING LOSS, AUTOSOMAL RECESSIVE 107; WBP2-RELATED CONDITION
Parent terms: is a autosomal recessive nonsyndromic deafness
